Organism: Homo sapiens
Source: GTRD 20.06 (part 4 of 9)
Method: at least one ChIP-seq meta-cluster of the factor in the promoter, -1000 to +100 bp from the transcription start site

Bound genes, continued:
AL451137.2, RPP38-DT, ENSG00000272195, CLN8, CEP89, COG6, AC099063.1, KIF26A, BTN3A1, ANKRD36BP2, MRTFA-AS1, DAZL, PARG, LINC01508, AC119424.1, SMC4, ENSG00000269859, ZDBF2, ENSG00000253455, U2AF1L4, RPL13AP27, ASTE1, AL049775.2, RNF181, ENSG00000276470,
CASP8AP2, ACACA, FSTL5, JHY, PTK2B, STAU2-AS1, KIAA1671-AS1, DPP9, NIPAL2, MREG, PHIP, MIR17HG, YIF1B, MED14, NIPA2, CRAT37, EEF1A1P23, ZCCHC4, ERICH1, ENSG00000276784, AL049536.1, GSS, CCDC6, ATP6V1A, CFAP251,
SOCS3-DT, AC026471.1, ENSG00000259477, THOC2, AC016999.1, ZNF219, BAD, ITFG2, MELTF-AS1, AC097372.1, ZNF57, IFT54, LRP10, EDRF1, ENSG00000258881, ENSG00000236164, LCE3E, EYS, ENSG00000260282, SNX25P1, GLIS1, CERK, SAMD15, RBM14-RBM4, RNU5F-7P,
ADGB-DT, ENSG00000249057, ENSG00000226212, ENSG00000252211, TNFRSF10C, NRXN3, KIAA1671, AC012409.4, ENSG00000269403, LNX1, PIK3C3, CNPY3, KLHL5, YBX2, AC005757.1, CNTD1, CP, CALM2, NOP16, LINC02577, DEF8, ENSG00000234695, ENSG00000271414, MARS2, CR559946.2,
TMEM61, LINC02957, ZNHIT2, AP001062.2, PRKCH, MISP3, RNU2-17P, THBS4, SARDH, KATNA1, ARRDC1-AS1, ENSG00000279063, KCNE3, RRAGC, TCP1, BLK, KIAA0319, ENSG00000256077, MTHFR, RN7SL282P, ENSG00000236420, ENSG00000272172, WDPCP, CCNE2, MON1A,
MCOLN3, ADRM1, NCOA7, ENSG00000229112, ERP29, TADA3, SAXO1, DHCR7-DT, STRN4, SKP2, RPL26P13, C4BPB, ENSG00000270513, AC125494.1, ATIC, ENSG00000105793, ZNF667, LINC01426, LINC03234, ENSG00000224769, RNA5SP363, GARNL3, TDRD10, STT3A-AS1, ENSG00000170919,
COL11A2P1, PGD, FLT3, AL135818.1, RAP2C-AS1, HMGN1P15, LINC00921, CCT5, LINC00974, RNU4-60P, ENSG00000270332, RPL26P8, H2AZ2, IL1R1, KPNA5, ZSWIM1, ZNF570, CHRM1-AS1, IFITM2, RD3, CLK1, SH2D3A, RAB23, PRORSD1P, ENSG00000241907,
AMIGO2, GSTA5, LINC02481, TP53TG1, AC008736.2, CD8A, SETBP1, GATA4, AC008543.5, LOC105377155, RNU7-124P, FIGN, DCAF8, SCG5, SNAPC3, MIR4437, BTN3A3, ENSG00000277511, ENSG00000253924, NLGN1, ZNF653, RHOF, FAAP100, PNPLA1, LAX1,
AHSA2P, PRRT4, NOPCHAP1, RNU7-38P, SEPTIN7P8, MARF1, PSD4, IER5L, VIM-AS1, PSME3IP1, RALGAPA1, DDX56, KCNJ2-AS1, FARS2-AS1, DAPK1, SOCS2, ZC3H7B, MEAK7, ALKBH2, AUP1, MDFIC, LAMTOR4, PXK, ARHGAP12, TMEM70,
MIR4726, SNHG19, C1QTNF4, RNU6-295P, ENSG00000267471, CFAP126, ATAT1, LMNTD1, ENSG00000272994, SEC22B, TRIM45, TOPBP1, ENSG00000268100, TPP2, STYX, FYCO1, CAPRIN1, STK24, GALNT18, PTCD1, AC079305.3, PDK2, TFDP3, R3HCC1, SH3RF2,
KYAT3, BAHD1, MED20, PSMB4, ACTR5, HMGN1P8, MAPT-IT1, ZC3H18, ENSG00000272617, CWF19L1, AFF3, AC093334.1, CFAP58-DT, PLAG1, NR2F2-AS1, AASDH, GATA3, ENSG00000278963, ALG1, XYLT2, ENSG00000253666, QTRT2, EMC2, TRIM64C, RN7SKP241,
SYTL3, MT1M, YTHDC1, BLOC1S3, PLA2G15, MIR548AW, SPECC1L-ADORA2A, FCGR3A, HIRIP3, FAH, ENSG00000264845, LINC02504, LMBRD2, KLHL32, ZXDA, PPP1R12C, PRRC2B, AC048383.1, TTC39C, STARD8, LRRC78P, U47924.2, ENSG00000260005, ENSG00000224418, ILRUN-AS1,
RPRD1B, PRDM2, LOC100419851, SNORD26, AP001160.3, PIWIL2, RPS14P10, SYNJ2BP-COX16, SDR39U1, SNX8, ENSG00000257327, ENSG00000242791, MBTPS1, CSF2, CLDN12, ENSG00000232725, CRYZL1, RUSC2, LAPTM4B, ENSG00000258677, ARHGAP8, ZNF784, HOXA6, AASS, GDAP1,
B3GALNT2, LINC02902, AC078909.1, HMGN3-AS1, HSD3B7, CSF1, NTRK1, DDX42, AL133343.1, KCNN3, MRPL54, AP1S3, HINT2, SNORD3J, AL731577.2, PSMC3, HPCA, RNVU1-4, AC005920.3, FSAF1, CYC1, SLC35E3, THOC3, CCT4, AC099552.3,
FIS1, C21orf58, CTBS, METTL21A, IARS2, ARHGDIB, HCG15, ADA2, ENSG00000276718, DLAT, NSMCE2, ENSG00000224312, RNA5S12, ZNF549, SFTA1P, GZMM, NSMCE3, MARCKS, LOC101927259, RUSC1, SPINK5, XPNPEP1, ENSG00000278926, AC010997.3, SDCBPP1,
DAP3, CRCT1, PARS2, POLR1F, PCGF5, ENSG00000260910, AC083801.2, ACAA2, DDX59, MIRLET7A2, ADGRG3, GPRASP1, ENSG00000274414, COA3, CHRNB4, AP002360.2, ENSG00000251131, STX16-NPEPL1, MANEA-DT, TMEM9, HEMGN, ANKRD33B, MIR873, KCNK10, HOXA11-AS,
SLC9B2, EIF3I, KRABD3, PIGW, PPP1CA, CXCL1, RBM15, AC087518.1, JTB-DT, U8, FJX1, UBE2L6, B4GALT2, TBL1XR1, LINC01262, MIR3170, ENSG00000278013, ABCB8, TMEM71, H2AC16, PEX13, AC004477.3, GRM2, SYF2, DESI1,
MIR339, ENSG00000256514, PPP1R13B, NUP93-DT, ENSG00000252787, UBALD1, OR10J4, ENTPD1, MMAB, LINC03017, RPS16, ENSG00000224579, PTPRR, CISD3, S100Z, ZNF70, ENSG00000219375, GALNT9, RPL23AP5, SLC39A13-AS1, HCFC1R1, AC110769.2, TMEM18-DT, SANBR, AL357078.1,
AL157371.1, TTLL5, L3MBTL3, CDCA5, WWTR1-AS1, LOC105370777, ENSG00000196114, HSD11B1-AS1, FGD5-AS1, SNORD19, SPC25, LOC124902847, RAP2B, RNA5SP130, ENSG00000268620, CD300LF, ENSG00000254706, SPTSSA, APMAP, USP25, ARRB2, COQ5, ENSG00000201931, S100A1, BAIAP2L2,
RAPGEFL1, ENSG00000279227, ENSG00000256155, SLC26A6, TPM3, FST, GNG10, CSF3, ETNK1, BBS5, ELP2, IGKV4-1, MIR4434, TMEM131, AC016168.1, TXNL1, PALM, LOC101929297, NRP2, ZNF410, APBA1, HYCC1, VIPR1, UBN1, TGIF2-RAB5IF,
CACNA1D, LDHB, ATXN1, JARID2-AS1, ENSG00000277941, LOC124900268, PCGF6, MIR4536-1, ELK4, NKX3-2, ENSG00000204434, ENSG00000158169, SARS1, SCLT1, ENSG00000244255, ST20, SNORA80D, TRAF2, ZNF25-DT, TRAPPC6A, GOLM1, MYOZ3, VPS28, UBE2M, ITSN1,
STAT5B, LOC729732, ATP1A3, ENSG00000260650, AATBC, PITHD1, SLC30A10, AC025031.4, C1RL, AC104521.1, TMEM178A, LOC101928782, ENSG00000275942, STK35, AP003465.2, ZSCAN32, SAPCD2, UBXN11, GDI1, ZNF8, ZNF627, ENSG00000255027, MAP2K1, ENSG00000260350, ENSG00000176882,
AC078802.1, AP003031.1, SCTR-AS1, PCNA, RPL26P5, MAP4K3, KATNB1, BCL7B, SLC2A12, ADCY4, AL133268.2, CHCT1, ENSG00000267385, STX4, ASB14, AC010328.1, ENSG00000277715, ENSG00000223503, CCNI2, TOP6BL, TMC5, ENSG00000250910, ZC3H12C, ENSG00000263934, CCDC86P2,
MAD1L1, ENSG00000260565, NUP42, WIPI2, CSTF2, ZNF112, LOC100422493, CYP2E1, SNAP25-AS1, SLC37A1, HOXD11, SLC29A3, RNU6-1276P, GABRB3, ANKDD1A, KLHL12, BNC2, IDI1, ENSG00000227330, ADAM24P, NFX1, NCOA2, ENSG00000264545, FAM13A, DUX4,
ENSG00000241990, SNCA, UBE2J2, BRD7P2, ENSG00000267376, ENSG00000211674, LILRB1, SNX27, MIR1260B, CRYBG1, ENSG00000180385, CASP1P2, MIR3190, MIR212, MPI, KLHL14, FAM111A, NMI, SERPINB11, ENSG00000239556, ENSG00000250519, BAIAP2L1, CDH3-AS1, PRDM5, ZNF101,
ZNF184, SFTPD, TSPAN17, RAB11FIP4, KMT5B, MTMR7, PCDHA12, MTFP1, AKAP8, CYP11A1, ENSG00000235058, RN7SKP114, CAST, ADGRA2, CUL7, ENSG00000228236, DIAPH2, AC104695.3, RN7SL435P, ENSG00000277563, ZNF224, ENSG00000224441, ENSG00000260537, CTR9, HGH1,
AC073508.3, ZDHHC20, WDR48, UBA7, ZFYVE28, TNIP1, MMP15, RNA5SP283, ARHGEF18, FOXJ3, ENSG00000269054, PMP22, ENSG00000283332, AL450468.2, LINC02593, AGTRAP, AP004609.3, BAG4, LINC02029, SLC36A3, IGHV1-67, ENSG00000258224, FAM78A, WBP4, LOC101929609,
CPEB2-DT, ENSG00000275395, RTN4RL1, BGLAP, AL590133.1, EXOC3, NXPH4, MIR3684, SRSF4, ST3GAL2, ALG12, ENSG00000253882, ZNF787, HSD17B7P2, HLA-DOB, ELOVL2, KIF14, ENSG00000237945, BRCC3, DOT1L, AC024451.4, TRNP1, MASP1, AOAH, HMOX1,
AC005696.1, LINC02614, ENSG00000237753, XKR4, RNU6-564P, RPS27, RAB25, ZBTB41, CSNK2A2, CYSLTR2, ENSG00000246100, SDK2, ZNF277, CNNM4, TRAPPC13, ENSG00000256987, ATP2C2, ZNG1A, RNU1-1, ANKRD26, TEX41, HSPA8, GGT7, CEACAM21, SLC2A4RG,
SLITRK5, SAMD14, RNU6-178P, NPRL3, TTC3, SEC13, CENPN, RN7SKP190, CRELD2, ITPK1, MEF2C-AS2, ALOX5AP, ADAM17, MIMS2, NEMP2, SMARCE1, AC002310.4, HAS3, ZNF446, DAPK3, SRI, OR5BC1P, TNF, ENSG00000278004, GRPR,
ATP6V0D1-DT, ZNF674-AS1, TTC38, SHANK2, KLK6, CUL2, NDUFB1, UBE2D1, ATOH8, ZNF45, ECHS1, LOC124900285, ST6GALNAC3, MIR25, ENSG00000181355, ENSG00000182109, NADSYN1, CSK, WDTC1, MCM9, WAS, MRM2, CHAF1B, FXN, MIR7-3,
ENSG00000243300, PDCD4, ENSG00000257808, DPY19L4, AMACR, SYNJ1, AL008718.2, ABCA9, ALDH4A1, LOC102723708, CEP192P1, UPF3A, TIMM29, ENSG00000274322, AC002470.1, ENSG00000223899, RPL9P24, PI4KA, AC019211.1, AL353581.1, ARFGAP2, ZBTB7A, ALKBH7, DCAF8-DT, CEBPG,
ENSG00000230385, ZNF211, PKD1P6, ENSG00000254687, RNU6-628P, ANKFN1, AC010319.5, LOC105374409, TMEM98, ENSG00000226022, RAB3GAP1, ENSG00000250362, RAPGEF4, ENSG00000267318, AC111170.1, NECAB2, EFCAB7, LSM3, LZTR1, FOXN3, NAGK, MYO15A, DBF4, LINC02028, FARSA,
AC008760.2, TMEM185A, UPF3B, EEPD1, LEF1, C8orf33, ENSG00000242244, ENSG00000236807, LRFN2, PDE8A, ENSG00000229539, AP001619.1, SHOC1, RANBP1, PNPLA2, BSN-DT, AL583839.1, AC010273.2, SEC24C, CARHSP1-DT, ATG13, PCGF2, RUNDC1, NSUN6, SH3RF3,
UBE2R2-AS1, OR51E2, PRELID1, LAMB2, ALKBH4, SLC4A11, IL10, SLK, UGGT2, MIR34AHG, AP1G1, FZD8, ENSG00000231467, SCLY, INTU, TMEM105, NPEPPSP1, NBN, ASXL2, HOXD1, MIR550B1, AL445074.1, MKNK1, SLC24A1, ENSG00000278454,
NMNAT2, HMCN1, LINC01411, ZNRF3, RASA4, CCNA1, ENSG00000235945, USP7-AS1, PNPLA6, TRPA1, ME1, PRCD, AC008539.1, LINC01970, EFCAB13, SPICE1, LINC02532, RFX7, AP000640.1, ZFAND4, EPHA6, RNU6-592P, LINC01968, RPL8P4, IFRD1,
CT69, HM13, MXRA5, MPO, AC245140.2, TNKS2-DT, MCMDC2, AC004257.1, TAF13, UBXN8, TMEM123-DT, GABPB2, TXLNGY, AC025442.1, MMACHC, ENSG00000270775, SIGLEC7, PATL1-DT, ENSG00000234663, HS3ST3B1, ENSG00000280295, ENSG00000239969, AC084864.1, ERRFI1, OASL2P,
C9orf43, AC004076.2, AC007879.2, ZNF713, ELOVL5, PRSS21, TNFRSF6B, HMGN3, SLC4A5, NOL11, MIR548C, ZNF143, ENSG00000280211, INSM2, MAP1B, GABPA, SLC26A7, DPH7, ENSG00000280367, NT5DC3, MAP3K20, LCN10, ATP2A3, ABCF3, RHCG,
RHOXF1P1, RN7SL624P, UBXN2A, PLXNB1, ENSG00000253383, PPP1R14A, TTC7B, PCSK2, AC002480.2, TSPAN15, RHBDL2, ENSG00000282728, LINC02470, AC015802.5, RPL17P27, AC087623.2, CC2D1A, CWC27, SEMG1, ARHGEF33, LINC01695, KRTAP2-3, NRIP3-DT, SOAT1, PRKAR2A,
ENSG00000255641, DNAJC15, CMTM2, CUEDC1, MYOF, FCF1P3, PPFIBP1, ENSG00000263682, ENSG00000233639, LY96, UQCRC1, TMEM141, BEND4, DOCK6, GPR137B, TTC24, SEPTIN7P9, TMEM205, NDUFV2-AS1, AC023302.1, LOC100128059, AL807757.2, S100A2, ENSG00000259080, RNU2-4P,
SLAIN1, HNRNPM, LSS, LINC01285, RORA, USP34-DT, SLC12A5-AS1, LMAN1L, S100A8, HCFC2, ENSG00000249673, IFFO1, RUNX3, CDH8, NOD2, TPM2, MRPL48, AC104564.4, CDK6-AS1, ZNF501, CD99, CHKB-DT, CFAP69, VWA1, BEND6,
LOC100129844, LOC107984399, SLC25A22, MMEL1, FMNL3, A2M-AS1, ENSG00000234283, FAR2P2, RAP1GAP2, PNRC2, ENSG00000272916, LOC105377205, ENSG00000259242, PHF21A, MIR3202-2, ZNF37A, SNHG16, LMF1, TMEM54, WNT16, BUD13, FRY, FLNC, ENSG00000273340, CYB5R3,
HSPA4, RNU6-117P, NSMF, LYRM9, H2BC13, SAP130, RPSAP31, ENSG00000228242, EIF4EBP3, RNA5SP478, SMAP2, TRIM17, CHORDC1, LINC02642, LYSMD3, SMS, ENSG00000261029, ENSG00000227540, TMPPE, VPS37B, KMT5AP2, CLCN7, SNX6, SLC66A2, CRELD1,
PLEKHG3, ENSG00000266959, LCNL1, NFIX, SNORD16, TMEM150A, MGME1, PCYOX1, LINC01003, PSG9, UBE2V2, AQP4-AS1, ENSG00000259863, FLVCR1, TMC1, ENSG00000239280, RAG1, CD5, ENSG00000253100, LOC101929718, SVOP, DPYS, LINC01931, AC084346.1, ZNF140,
LINC02453, ZHX3, ENSG00000230212, ADGRF1, PTGES3, ENSG00000258982, ENSG00000269476, LOC124901449, S1PR2, FOSB, AC004584.3, TCN2, TTC19, ENSG00000228624, AKAP3, RBPJ, LINC01399, PI4K2A, AC087521.3, FBXL2, AC100791.2, ROBO3, PYGO1, NXNL2, MAP3K3,
AKR1B1, ZNF295-AS1, ARHGAP23, PRR7, HES2, AC007250.1, FBXL5, C16orf95, ENSG00000254929, TMEM11-DT, AC025437.5, IRAG1, SNORD116-1, IGDCC4, ENSG00000197912, MPP3, DKKL1, ZNF185, ENSG00000238141, TIPE1, TRAF3, GPX1, RCAN2, RPS29, PPAN,
SMAGP, AC092669.1, GTF2F1, AC020651.1, RNF217-AS1, SAMSN1, ZNF559-ZNF177, HLA-DRA, SNRPG, ZSCAN18, ENSG00000215146, PLCG1-AS1, LOC101927143, SP5, VLDLR, ZNF329, ENSG00000279246, KIAA2012, LOC124904154, ENSG00000230155, MIR3646, ENSG00000237775, DYDC2, KIF18B, SMIM10,
GRIFIN, LOC101928417, AC008738.5, CHCHD6, SDC4, C3AR1, PGM2L1, ZNF34, HAUS4, ST3GAL4, AJM1, RPL5P28, ERAP1, ENOPH1, ZNF485, AC090340.1, CAMTA2, HS3ST3A1, IGFBP6, KAT8, EXOSC3, CKAP5, ENSG00000251012, GAN, NDRG4,
KATNBL1P5, PLCB3, LINC02784, DCPH1, RNA5SP432, FAM157D, RGS18, TAF10, PPP1R11, LOC122526780, ENOX1, ASPA, CDK15, ENSG00000261717, CROT, SRPRB, CARS2, METRNL, ANXA2R, GPR141, TIMM23B, KARS1, MIR3935, TTC1, ENSG00000202360,
PUS7L, SDAD1, GHRHR, AL137026.1, C10orf95-AS1, RNU6ATAC, ENSG00000232546, IGFLR1, SERINC4, CDC6, RPS9, RRN3P1, CCDC28A-AS1, LOC105373390, USP6NL-AS1, MRAS, C17orf113, SCARNA2, POT1, ENSG00000258728, MDM4, PAM, RGS22, GATA3-AS1, MIR5700,
ENSG00000242073, COPG1, SELL, SDHAF4, SCAANT1, UFM1, LCORL, PDE1B, PREPL, ENSG00000272657, AKAP13, ENSG00000267642, CACNA2D2, NME2, ENSG00000279691, SHC2, ENSG00000231996, SOCS7, ENSG00000230309, IGSF6, ORC5, ENSG00000186854, ZNF674, NEK6, EP300-AS1,
NUP58, VPS35L, LINC02728, KYAT1, CD47, SCN3A, AC007527.2, BAZ2B-AS1, HOXB5, AC103808.2, DNAH14, NICOL1, GDA, EYA2, ENSG00000227036, TMEM277P, ANAPC11, CWC15, AC025283.2, MRTO4, SLC25A23, ENSG00000271949, KLHL25, AC077690.1, MBLAC2,
LINC02945, SIX1, SPTSSB, AL021878.2, ENSG00000266954, CUEDC2, ENSG00000275871, AC092994.1, ENSG00000141979, CFAP54, AIRIM, AP002008.1, ULK4, ENSG00000250938, ATP5PO, DUSP10, NAT1, RN7SL225P, PLXNB2, DPCD, MLF2, FOXS1, HASPIN, LOC124900230, COPZ2,
EXT2, GLIS2-AS1, AQP7, FA2H, PAM16, AC092120.1, CCNL1, TMEM144, SBDS, AC084082.1, ENSA, PPP6R1, AL683887.1, SLC25A6, CHD5, NKX3-1, TM4SF1-AS1, RSPH9, AL023803.3, ZC3HAV1, GGT5, AFAP1L1, CYP4F11, KIAA0040, MIR6089,
SLC2A11, AC009163.6, ECE2, AC092941.2, C3orf62, TMC8, SMAP1, HAT1, AC092634.4, CARD11-AS1, NSMCE1-DT, UQCC4, PKP4, RN7SKP253, NDUFB8, HERC5, BCHE, AL590822.1, ENSG00000258655, GAS6, MTA1-DT, ZSWIM2, AL355472.2, HSD17B8, TBC1D8-AS1,
WASHC5, MAPK14, MTFR1L, LRRC73, ACAP1, KIF3C, ENSG00000255221, AC135371.1, CAPN11, NMNAT1, NRSN2, MIR3667HG, ZBED11, COMTD1, UNKL-AS1, ENSG00000166272, ATP5F1B, SNORD83A, SSBP1, ENSG00000274075, CREG1, CUTA, OR8S21P, ADARB2, AL161716.1,
TTC12, ENSG00000278144, AP003419.2, PNPT1, AC116913.1, WDR31, RDX, ENSG00000261416, MIR181D, RAB28, ARID5A, MEX3B, RRAGD, ENSG00000266296, MIR4733, STEAP3, ENSG00000270726, PTGES2, PJVK, RNF20, TUBGCP2, HMGB3P28, OOEPP2, ENSG00000213400, CDYL2,
CPT2, NLRP6, SNTG2, INPPL1, AP003059.2, ENSG00000279520, LINC00629, ENSG00000213673, HOMER2, GMFG, ZNF433-AS1, EPHA5-AS1, NOP2, NUDT2, ENSG00000254170, FADS3, ENSG00000275161, RNA5SP18, TMEM63B, ENSG00000231292, CLTCL1, TAMALIN, FRG1JP, ZBTB21, AC002128.1,
COQ6, TCAIM, RNA5SP22, TTC9C, SNORA15B-1, POLR2C, NAP1L1, PRPF3, CASP9, SERHL2, IQGAP2, AC008735.2, ENSG00000263620, CDK7, ADAMTS5, KDM5A, AJUBA, TNFRSF1A, LINC02387, G2E3-AS1, RNU6-800P, GMEB1, LOC124902923, DCAF12, GLRA3,
PIDD1, KIR3DP1, LOC124901995, ENSG00000262302, ENSG00000236939, SRRM3, ALOX12B, FDXACB1, CNTLN, PRAM1, OCRL, RNU6-204P, SLC1A3, ENSG00000258793, COX19, LOC124901524, MLKL, ENSG00000234076, RIGI, NRG4, ENSG00000231529, RN7SL38P, UQCRH, CSTBP1, PTOV1,
METTL9, AGFG1, LINC03041, ENSG00000253698, GIMAP6, RNF135, ZNF480, ENSG00000224031, LIX1L-AS1, ANP32AP1, NDUFA6, AL355297.2, PICSAR, ZNF7, NHSL1, CHEK2, OAF, RLBP1, TTC4, RPL7AP58, ENSG00000224807, COL7A1, MIR580, ENSG00000223508, SHISA4,
ENSG00000270761, POLR1E, CRIPT, ZNF423, TLE1, TMEM156, AC128709.1, ENSG00000255280, AFG2A, AC026471.5, AC011337.1, GOLGA7B, MET, RNU7-116P, TAOK2, ENSG00000278922, CUX1, KIF19, SLC2A14, AC007881.2, SNRPB2, C2orf42, SRP14P4, DCAF13, ENSG00000270024,
UBE3D, LMX1A, CFAP68, SEL1L, GTF2A1-AS1, SHC1, EXOSC5, AP000347.2, DNAJC3, RNU6-1167P, TGIF1, RABEPK, RPAIN, NSF, AC099314.1, RAB27B, KLHDC1, MMRN2, PPP4R4, PABPC1L, ORC1, TNFSF8, TMEM115, FKBP5, PLXNA3,
AC026202.2, AL512488.1, UXS1, MYCBPAP, LINC01501, AC022509.3, RNA5SP221, ZNF772, AC124276.1, ARPC5, NDUFA3, PLA2R1, RPL21P123, MIR221, MAP1LC3A, NEK1, CTSF, CDK5RAP2, SFTA3, FNTB, TP53TG5, RNU6-951P, ENTPD3-AS1, MIR4512, SYS1-DBNDD2,
DDX50, ENSG00000267314, SSR3, ENSG00000244668, ENSG00000214772, CCDC13, MED1, ENSG00000283156, CNOT1, TNFRSF19, ANGPT1, RN7SL684P, AC009088.3, KCNQ2, GREM1, TNFRSF14, ENSG00000237580, PPP1R37, AC007405.3, TOB1, RRM2, AC027804.1, ASH1L, FERMT2, FARS2-AS2,
ENSG00000277748, RAET1K, CLCC1, MANCR, ZNF3, VANGL2, LINC02572, QRSL1P1, RNU6-378P, LINC01630, MARCHF4, BRSK1, TATDN3, ENSG00000269352, RNF25, PLEKHH2, GTF2H3, KRT6A, ENSG00000258754, SOX5-AS1, ENSG00000224834, ADGRF3, VTRNA2-1, SENP7, STK11IP,
KIAA0319L, SNORD20, WDR17, VIT, LINC00028, GID8, ENSG00000256982, ENSG00000217825, GPM6B, ZNF44, ENSG00000229532, OSCAR, ENSG00000255872, ARMC7, PTBP2, LINC01451, ELOVL2-AS1, AC011468.3, AL049794.2, LINC01600, HS1BP3, RNU6-369P, MIR4483, SAXO2, ENSG00000258457,
FBN2, LINC02040, AMIGO1, CLASRP, NR2E1, ENSG00000215447, TKTL1, P2RX4, RNVU1-15, JRK, C9orf85, VMAC, GPI, THEMIS2, FGL1, GGCX, ARHGEF17-AS1, LINC03011, SPART-AS1, TXLNA, ALDH1B1, LINC00467, PHF11, ENSG00000250243, ARHGAP4,
SLC35F2, XXYLT1-AS1, FAM53B, XRCC2, ENSG00000224415, ENSG00000205018, TET1, ATF6, AL606491.1, PFDN4, CRYGC, AC011005.4, MPLKIP, IER5, ENSG00000225850, RNA5SP273, ANKRD42-DT, KBTBD2, ZNF593, NCOA6, TRAF1, SCML1, CNPY1, YAE1-DT, SH3PXD2A-AS1,
SNX1, ENSG00000255471, ALDH3B2, LIMS2, ENSG00000268157, ARHGAP15, MIR142HG, GON4L, RPL17P4, CCSAP, SMIM29-AS1, KLHL13, ENSG00000237398, TRAJ3, SORT1, GCN1, LOC124900192, TLR5, LRWD1, LOC107984010, AL391069.3, DNAH5, BRINP3, OARD1, AC018752.1,
PLG, LUC7L2, ENSG00000279881, AC026401.2, ZNF175, NEO1, PLEKHA3, AC027601.3, YDJC, AC064801.1, ENSG00000273004, REXO5, ENSG00000258623, AZGP1, TTTY12, LGALS8, ST3GAL3, DCAF16, ENSG00000250222, IDO2, TUBB4BP2, MT-TA, ENSG00000261575, TFIP11-DT, SLU7,
CYTOR, SLC12A6, FKBP8, PIGG, CYP3A43, RRP1, GSDME, MFAP3, ENSG00000234174, RETSAT, AC010336.1, CXXC5-AS1, WASHC4, CD69, SF3B4, DTL, KLC1, MCM4, ODC1, MAMSTR, ATP5F1D, TBCD, PRRG3, PDXDC2P, ITGAX,
ENSG00000254537, RPS14, METTL2A, G3BP1, RFWD3, ADAMTS6, XBP1, CUL4B, SNRPF-DT, AC021192.1, ZNF687, ZNF703, TMCO2, AP001625.2, CFAP100, PDCD1, PATZ1, ENSG00000279859, REPIN1-AS1, AC087045.2, OAZ3, ENSG00000254054, RYR3-DT, ELFN2, LOC124905119,
IVD, BAP1, CD4, ZNF737, ENSG00000255144, ZNF439, LOC124904890, EEF1AKMT1, C6orf58, NXT1, NOTCH2NLA, MED10, AC099343.2, CLECL1P, AC114781.2, AP001198.2, PLD2, FAM170B, EFCAB11, ENSG00000264404, CORO1C, ZNF300P1, PER1, ENSG00000233780, ENSG00000233868,
TNIK, ENSG00000259573, GPR3, UVSSA, RNU7-27P, SNX9, PIGO, ZNF596, SLAIN2, B3GNT5, DDI2, SGSM3, G6PC3, SPDYC, TUBB, RNF150, AL645941.3, MIR5002, AKR1E2, RNU6-1233P, AL161756.1, SLC24A4, MAPKAPK5, PPP6C, TRBJ2-2P,
MGC16275, DNAJC1, TMEM176A, EPM2A, TMEM179B, ENSG00000280140, TNFSF4, PPP3CA, TMPRSS15, AFAP1-AS1, ENSG00000145391, PKHD1L1, ORMDL1, MIR210HG, ENSG00000223741, BANCR, NPC2, PRDM10-DT, B2M, AC012501.2, RNF185, ENSG00000279602, ENSG00000262097, AC010201.1, ENSG00000271180,
CST12P, AC012313.7, ZNF230, SLC25A24, DMAC2, ORAI1, RPRM, PAN2, FAM13B, CFAP46, KLHL35, AC020891.1, CALM1, LINC02742, ZNF416, LINC00705, AL049840.4, DIO2, AC142472.1, BBOX1, SNORA21, MIR4749, CYP46A1, ENSG00000227775, HYAL2,
ACKR3, LMO2, SNAPC2, ENSG00000279620, RUFY4, TPM1, RGS13, ZNF835, PCGF3-AS1, RET, ARHGEF2-AS2, ENSG00000283430, DENND2C, AC024581.1, PDGFA, FDPSP7, SH3BGR, KANSL1L, ENSG00000247844, PTS, ATP2B2-IT1, PRSS16, TRPC2, RALBP1, CH25H,
RN7SL187P, ODAD2, ERCC4, AC022098.4, VNN2, LOC100128362, LOC124905594, ENSG00000274150, JMJD7, ARIH2OS, THUMPD3, ARF4, ZNF354A, VCPKMT, PAXBP1-AS1, LCOR, EPHA1, SSC5D, QSOX1, ZNF138, FUT9, AL355303.1, BOLL, MRPL22, COX6A1,
TLDC2, IER3, AC121761.2, DIO3OS, KCNG3, SH3BP1, CAPNS1, NCF2, AC068205.1, HMGN1P33, CDKN1C, ENSG00000248161, UBTD2, NIPAL1, ENSG00000245768, CCNG1, OSBP, PELI1, TMEM35B, UMLILO, ENSG00000248909, ELAC1, MIR4435-2HG, GBP4, FBXO41,
KNTC1, OS9, NXPE3, DCDC1, ENSG00000255968, TOMM70, ENSG00000272969, ENSG00000264031, ENSG00000265815, MAP3K9, RUNX2, RPLP0P12, CPA4, RAB11A, AC002550.1, AC012456.2, LETMD1, IFITM3, SH3KBP1, ATG16L2, LINC01605, ENSG00000279205, RAPGEF5, POLR3F, LOC101927608,
GSTO3P, MXD3, LOC101927344, ENSG00000232412, LOC124903372, CASKIN2, ENSG00000262660, JUN, EIF3K, MVD, GJB7, MTFR1, EIF4A1P6, GCFC2, BICD2, ENSG00000279259, TRAJ30, LOC390332, PIAS4, CATIP-AS1, PARN, GPRC5D-AS1, MITF, SETD6, PIH1D1,
CFAP20DC, LOC124900275, SPINT1, APP, AC010883.1, ENSG00000260152, SIGLEC17P, AC239800.2, SCAF8, ZNF850, WDR46, AP5B1, MIR99AHG, AL357127.1, AC023389.1, FILIP1L, RNU6-955P, SDCBP2, MRPL28, RNU6-316P, SNORD27, AP002856.3, KRTAP10-2, DRG2, ZNF664,
EEF1D, H2BC6, ERCC6L, Z97205.2, ENSG00000231584, PRKCA, LBHD1, TYW1, MIR548AA1, FNDC3A, USF3, ISOC2, LOC124900316, OOEP, ENSG00000184012, ENSG00000247570, JAK3, PSMD7, ENSG00000280097, KRIT1, SPMIP3, PARD6G-AS1, ENSG00000259521, IFT22, SPAG4,
GCNT2P1, ENSG00000270764, ENSG00000236442, ANKRD39, TARM1, ZSCAN29, AFTPH, AC091979.1, HLA-DPA1, PDE4D-AS1, ENSG00000182257, CCDC126, LOC105374171, ZNF865, ZNF286A, GTF3C2, ENSG00000256007, PRPF40B, LRRC8C-DT, NLRP7, RBM19, OGDH, ITPA, C4orf54, MIR4529,
ACVR2A, PGM3, IL2RB, ENSG00000260148, AL137071.1, PTP4A1, ABL1, ADNP-AS1, SSR2, CD70, PIGL, LMF2, RAB18, IQCK-AS1, KCNS2, ENSG00000264300, MIR4503, BACE2, PTK7, OGFOD1, CAPZB, PCM1, LOC101929106, RELT, SLC17A5,
DUSP22, ENSG00000224086, GH1, ZDHHC13, SLC51A, AL135905.1, NFATC4, MPHOSPH6, TBC1D14, AL031432.3, MIR4694, AL132857.1, RPL27AP2, B3GALT5, LAMP1, CCNB2, CCDC38, ENSG00000181135, FBXO15, PIGP, ADCK1, SPG21, NDUFV1-DT, DPM1, AP002433.1,
PKP3, LOC124900291, REN, CDK20, DARS1, LINC00486, ENSG00000275103, PDGFRA, PVR, KCNE1, KCNIP3, NFS1, EHBP1-AS1, HGF, JTB, AFDN, SLC39A14, ENSG00000231369, STARD6, HMGXB3, NAGLU, SLC36A1, AC109464.2, SYP, TSPAN14,
SAMD4A, AL353622.2, LOC101928532, FBXW9, NSUN5, ENSG00000230530, CCDC144A, NDUFV2, AL078612.1, ENSG00000254887, GANC, TLCD2, TRAV13-1, PCLAF, ENSG00000239408, TMEM201, ZNF749, LRRIQ3, CCND2, AC017048.3, CACNA2D4, AC027277.2, RAB4B, PRSS12, CDC25A,
PSMA5, GRAMD2B, ENSG00000267280, ADPRM, ZFYVE21, ENSG00000254286, PPP1CB, ZNF77, RNVU1-14, KICS2, IL4I1, LETM2, SLC39A3, ZNF302, ENSG00000227634, ZPR1, HJURP, CLCN3, CLEC4D, AC068898.2, AL356966.1, DTNA-AS1, PEX39, PPP1R9B, ENSG00000282988,
PRKAR2A-AS1, MESD, PAFAH2, HINT1, ANKHD1-EIF4EBP3, POLE, MARCKSL1, MED13L, ENSG00000232240, AC027575.2, LRP4-AS1, PCDHB9, RPS10P5, ZNF276, ENSG00000273721, PCBD2, ENSG00000255234, UGT1A7, DNAAF3, RASGRP1, AC020611.2, RPS4Y1, ZNF540, GPR82, TPH2,
CLIC4, ENSG00000273812, NDUFB11, OTOP1P1, ARL2-SNX15, ENSG00000237008, RPS15AP11, LIMK2, RCOR1, RWDD4, CAPN3, C22orf42, LINC00877, CDH1, HEBP1, ZNF460, ENSG00000234647, RPLP0P10, AL033528.2, RNU6-1189P, AC078846.1, PSMA3, ENSG00000250247, TOP3A, ZNF623,
MBOAT1, AL161729.1, MAGED1, KBTBD8, TSHR, FAM222B, DPH5-DT, MIR378D2HG, CPNE1, DSP-AS1, IFT70B, AC064805.1, SDCBP2-AS1, SMG8, TEKTIP1, LRRC1, IGLV1-47, LOC105371279, TRIM11, TUBB8P8, RPL26P31, STN1, AC116021.1, AC034234.1, MIR3678,
SIAH2, PRKAB1, ENSG00000279446, ENSG00000247134, ENG, PEX11A, LOC100130801, AL354919.2, IER2, EGFR, ENSG00000254305, CEP78, DNAJB1, AC112236.2, DMBT1, GSDMD, IFNGR1, LINC01270, ADPRHL1, GNL3, HSPB1, NSG2, CCL7, PARP15, LIN7A,
CDV3, KCNG1, SCAI, AL122008.1, ULK4P1, ZNF12, PCDH12, MSTO1, LINC01671, RRP12, SNORD58B, TXNRD1-AS1, SSR4, FANCD2, RPS6P9, PSMC3IP, ENSG00000236790, JAG2, BRD3OS, AC048387.1, DPP4, CEP164, CHURC1-FNTB, KDM8, TRADD,
ENGASE, OGT, UCHL3, EPIC1, ENSG00000227710, ZNF689, PPT2-EGFL8, ATP5PB, ENSG00000278863, FFAR2, AL592295.4, ZNF223, AC144450.1, SPECC1L, ENSG00000237719, AC083862.2, AC080078.1, SRRM5, ARL5B, MRPS16, USP15, DCTN4, FBXW4, TSLIG3B, COXFA4P4,
ZNF652-AS1, H4C11, GVQW3, MIR3663, NUCB1, LOC105378305, TMEM64, STX11, RPSAP52, ABCA17P, ENSG00000226801, TMEM63C, MCTP2, SLC25A29, SNAI1, LMTK2, NPPA-AS1, IRAK4, AC015967.1, LIPA, RNY1P9, CORO6, MAP3K11, NWD1, KAZALD1-DT,
SNORD32B, FBXW2, AC004160.1, SNORA71D, SLFNL1, ENSG00000234177, ACAP3, PLCD1, SNORA16A, SYNJ2BP, PCSK9, PIGN, ACE2-DT, AC068580.1, ALDOC, PDF, FLCN, BCL2L1, SPTLC1, SEPTIN9-DT, AC087752.3, FBXL14, PARD3B, PRX, SUOX,
RBM15-AS1, ENSG00000224430, R3HDM2, H3P3, TWF2-DT, AGK-DT, TOB1-AS1, LINC00937, PLBD1-AS1, EBPL, LOC105379311, ENSG00000263307, MIR4493, ENSG00000250159, ENSG00000230375, PSAP, VRK3, MIR4280, CHAF1A, RPS19P1, LINC01140, BIRC7, KCNJ6, ZNF473CR, KREMEN2,
TPD52, ENSG00000248949, ZNF346, ITPRIPL1, MAD2L1BP, ENSG00000126861, ENSG00000277444, PTPN3, ENSG00000234476, EHBP1L1, PRR16, INPP4A, CDK5RAP1, IGSF10, RNU6-12P, LYN, PSEN2, PDGFB, CARD19, MS4A4E, LINC01252, AC026462.4, CLU, SEC23A, CYTH4,
SNORD42B, MPP2, AC006213.2, CNGA4, COL6A2, LPIN2, ENSG00000255730, RNASEH2A, SMG1P3, TMEM116, PDSS1, LINC02739, ENSG00000224331, EMC10, LINC00940, FAIM2, PTPA, GSTP1, XDH, MEST, CDADC1, ZCCHC8, FAM86B1, PLEKHB1, POM121L9P,
ZNF285, NCBP2-AS1, ENSG00000250600, RPL10P1, ENSG00000166984, FLRT2, ENSG00000243766, ZNF473, METAP1, TRAK1, TPK1, AC009495.3, TMEM209, AC107909.1, ZNF571, GDF15, FADD, KIF3B, HLA-E, AC090753.1, TBC1D3P5, ENSG00000282870, AC130371.1, ISM1, MSANTD2-AS1,
BARX2, GPR17, PCDHGA5, ENSG00000215448, H2AC6, ENSG00000271137, MPP7, LARP4, ENSG00000120709, GBGT1, PDXDC1, LOC124904965, PLLP, PHACTR4, SREK1, OXLD1, MIR4733HG, SAG, ENSG00000267332, LINC02908, MIR4479, GALNT7-DT, PPP4R3B-DT, CNOT12, RBM12

Factor: STAT3 (signal transducer and activator of transcription 3)
